# AWAT2

Organism: Homo sapiens
Source: miEAA, miRTarBase mature

microRNAs (5):
hsa-miR-1236-3p hsa-miR-578 hsa-miR-670-5p hsa-miR-339-5p hsa-miR-645
